# DPF1 (double PHD fingers 1)

Organism: Homo sapiens
Source: ChEA3 tissue library, hematopoietic
Content: genes co-expressed with the factor in samples of this tissue

Co-expressed genes (300):
MOBP, RIPPLY3, DRAXIN, TFAP4, KCTD19, NUGGC, KLC3, DENND2A, SLC28A2, SSTR2, EXOC3L4, RP5-961K14.2, DBP, MOGAT3, ZNF526, YWHAQP5, AC074019.2, TCF23, SAMD5, AC010518.2, CA5A, ATP6V0D2, NPFFR1, CCNB3P1, HNRNPDP2,
RBM22P2, Z97634.3, FBXO27, HAMP, TMEM130, AC110926.4, ADAM29, AP4S1, RP11-479I16.2, LRRC74BNL, RSPH10B, DFFB, PDE4C, RIMS2, RNF207, HAP1, ADAMTS4, TLCD2, SLC1A6, MAS1, RSPH10B2, PRSS27, SCN3B, ZNF382, DACT3,
KCNK3, XKR4, CCDC38, SLC29A4, ZNF843, C2orf92, AC073065.3, SLC52A1, RP11-266K4.1, MYH7B, ABCB5, CPT1C, A1BG, SLC25A34, SULT2A1, PLA2G4C, PRR27, GGT6, HEATR4, CHST6, SCRG1, SLC7A14, ZNF283, GLB1L3, CATSPERG,
TOPBP1, PRELP, CA6, GIPR, RP11-347C12.3, CYP2B7P, PTK6, FARP1, COL27A1, CHRNB4, CNEP1R1, DCAF13P3, ZNF483, GTF2IRD2, FBXO40, MTFMT, SH2D3A, ZNF793, MARVELD3, FAM3A, VSTM4, AC016712.1, CCDC40, LHFPL5, AC131263.1,
CCDC27, CTC-543D15.1, TUBD1, AL049794.1, DMC1, OTUD6A, RPL21P108, TSPAN10, PGBD5, ZNF713, SNX24, SLC1A2, GYG2P1, ANKS1B, ONECUT3, RERG, PRKN, BCAS4, TRIM73, PRR19, TACC2, RP11-15G8.1, FUT2, BCL11A, BCL2L15,
PCDHB1, CFAP221, RP11-286N22.8, TRIM72, KCNJ6, MIR9-1HG, CIBAR1P2, CTD-2206N4.4, RP11-382D8.5, FER1L4, GREB1, ACKR2, CFAP74, HOGA1, IYD, C3orf70, FBLIM1, CD209, PIGR, UGT1A1, ODAPH, CTRC, TMEM78, MYO15A, WNT9B,
ARHGEF4, MYCBPAP, CYP4B1, HSPA4L, ARPIN, PLXDC1, ZNF774, RPP14, SULT2B1, RP11-58E21.1, CYP17A1, LGI1, ZNF969P, C6orf132, HERC2P8, LRRD1, PCBD2, STMND1, KIR3DX1, TYRO3, ACOXL, OR51E2, INSC, RP1-296G17.3, STRC,
KIRREL3, FAM227A, FGD5P1, NPTXR, HCAR1, ANKRD62, DAND5, OLA1P2, CDH12, GRM4, MDS2, FFAR4, HMGB1P39, ANKS4B, PTPN3, SEC14L6, ATCAY, AC136289.1, HERC2P5, HEATR5A, ZNF570, HRH4, PRELID3A, P2RX5-TAX1BP3, ARHGDIG,
FBXL8, HFE, SIM2, CCDC142, GHR, GNG4, LINC03042, USHBP1, AKR1D1, PTGIS, AMD1P4, TSLIG3C, SPRED3, KCNJ5, BMPR1A, RP11-762H8.2, ZBTB8B, DSG3, CFTR, LRRC74B, RP13-130D24.1, PCDHGA8, TINCR, PLPP2, FBXO48,
SVOP, COLEC12, HMGB1P8, RPLP0P2, NANOGP1, TMC7, AMER2, RP11-266L9.1, WFDC1, DCAF13P1, GTF2IRD1, HES2, C5AR2, PCDHGB8P, ZFR2, ZFP42, ZNF221, SHISAL2A, ZIM3, ST8SIA1, GRK7, LCTL, NECTIN4, LRRC36, UNC45B,
KIF3B, SRGAP3, DDX25, LUZP2, WDR93, MANSC1, CHST5, ZNF19, SHE, LEP, KLK11, SLC16A10, CEP76, FITM2, FFAR2, SCIN, PCDHB9, IL12RB1, RND1, AC008132.13, ALDH1L1, CACNA1A, SYNPO2L, CA14, ZDHHC8BP,
KLHL35, SLC47A1, GEMIN6, CCDC198, TTYH1, MKRN9P, ZFP14, FGFR2, RP11-484L7.1, SLC51A, RFTN2, IGHVII-28-2, WTIP, COX18, POPDC1, TMEM80, KRT15, SYP, RP11-2I17.1, NPHP1, PDP2, BEND2, CYP1A2, IPO5P1, FER1L5
